GO term: tRNA (guanine) methyltransferase activity
Species: Caenorhabditis elegans
Database: Gene Ontology annotations
Description: Catalysis of the reaction: S-adenosyl-L-methionine + guanosine in tRNA = S-adenosyl-L-homocysteine + tRNA containing methylguanine.
Identifier: GO:0016423
Synonyms: tRNA (guanosine) methyltransferase activity
Parent terms: is a tRNA methyltransferase activity; is a S-adenosylmethionine-dependent methyltransferase activity
Child terms with annotated genes: tRNA (guanine(46)-N7)-methyltransferase activity (2); tRNA (guanosine(9)-N1)-methyltransferase activity (1); tRNA (guanine(37)-N1)-methyltransferase activity (1); tRNA (guanosine(34)-2'-O-ribose)-methyltransferase activity (1); tRNA (guanine(10)-N2)-methyltransferase activity (1); tRNA (guanine(26)-N2)-dimethyltransferase activity (1)
Aspect: molecular function
Evidence codes: IBA biological aspect of ancestor; IEA electronic annotation; ISS sequence or structural similarity

Genes annotated directly (5):
- T14B4.1 (tRNA/rRNA methyltransferase SpoU type domain-containing protein): enables, IEA; IBA
- R74.7 (Putative tRNA (cytidine(32)/guanosine(34)-2'-O)-methyltransferase): enables, ISS
- Y71F9AL.1 (tRNA (guanine(10)-N(2))-methyltransferase TRMT11): enables, IEA
- trm-1 (tRNA (guanine(26)-N(2))-dimethyltransferase): enables, IEA
- thum-3 (THUMP domain-containing protein): enables, IBA

Further genes annotated to more specific terms (4):
C04F5.8, C53A5.17, metl-1, trmt-10A
